Organism: Homo sapiens
Source: Gene Ontology annotations
Aspect: biological process
Evidence codes: IEA electronic annotation; IMP mutant phenotype

Genes annotated directly (2):
- QKI (QKI, KH domain containing RNA binding): involved in, IEA
- EPDR1 (ependymin related 1): involved in, IMP PMID:27245865

GO term: myofibroblast contraction
The actin filament-based process in which cytoplasmic actin filaments slide past one another resulting in contraction of a myofibroblast.
Identifier: GO:1990764
Synonyms: MF contraction; MFB contraction
Parent terms: is a actin-mediated cell contraction
